Myopia 27
Homo sapiens, Rat Genome Database disease ontology annotations

Identifier: DOID:9000382
Synonyms: CPSF1-RELATED CONDITION; MYP27
Parent terms: is a myopia
Evidence codes: IAGP association of genotype and phenotype

Genes annotated directly (1):
- CPSF1 (cleavage and polyadenylation specific factor 1): IAGP from ClinVar; IAGP from OMIM; IAGP from ClinVar PMID:25741868; 1 more
